# FOXO1::ELK1

Organism: Homo sapiens
Source: Harmonizome dataset JASPAR Predicted Human Transcription Factor Targets 2025
Set type: transcription factor
Association: target gene-transcription factor associations predicted using known transcription factor binding site motifs
Measurement: association by computational motif search

Genes (2500):
NME8, H4C15, SLC39A13-AS1, H3C7, TYRO3, CT45A8, BTN2A2, CD5, SPRING1, ALDOB, SULT1C4, TRIM26, RNASE3, RNFT2, KRTAP10-5, KRTAP4-3, ISY1-RAB43, SCARB2, CDH24, CEACAM21, ALG10B, LGALS12, KRTAP2-3, NOL6, IQCF3,
KRTAP4-4, KRTAP10-1, FAM111A, DMTF1, SLC16A9, SUMO4, GPR152, OR1L8, PTP4A1, BAAT, ALPK1, OR2M7, CD163L1, FAM110A, TERB2, SLC38A5, HOMEZ, CLRN1, FA2H, FYCO1, SCNN1G, NPY4R2, HLA-F, KRTAP5-11, PLEKHA3,
LINC02762, SENP8, HCAR2, MAPRE2, H2AL3, MECP2, MESP2, HCAR3, PPAN-P2RY11, CABP4, GPR149, CFI, SLC26A11, RDH16, RNASE2, BCHE, EIF3D, CT45A7, TEDDM1, SERPINE1, CD1B, BRDT, NEGR1, OR1D5, MOGAT2,
TG, HTR3D, XPNPEP2, ARMC3, REP15, HECTD2, OR51A4, SCCPDH, CCDC70, STOML3, DUSP19, OR52B2, KRTAP10-6, OR8K5, XAGE1A, SLC38A3, ATP6V0B, VEPH1, ATP5PB, CLEC1B, SFTPA2, LY75-CD302, DEFB4B, MRAP2, NDUFA2,
EGFL7, MPG, NDUFV2, ASPHD2, PARP8, LACTBL1, CD207, MON2, MPLKIP, SLC48A1, TSPO2, KMO, MTMR9, ERC2, CCDC149, TAS2R43, TNN, MGST1, OR4K3, VWA2, PARP9, ABRAXAS1, ANKRD66, IZUMO1, EPCIP,
MPZ, LYZ, PIK3C3, FILIP1, GHDC, GYPE, S100A9, AHNAK, SLPI, SLN, ZNF101, THOC3, ANKRD37, ERICH2, LOC124905743, BLVRA, MTMR2, TAS2R31, SCGB1A1, ALAS2, OR2AE1, SERPINB13, PRMT6, TMEM107, ZNF780A,
RINL, CXCL10, GIMAP2, CNTNAP1, ATP2B4, ZKSCAN2, SLAMF1, CCDC83, SLC38A1, ALPP, CASP7, OPCML, LRRC53, KRTAP5-7, COQ10B, SETD7, MMP12, OAZ2, TIRAP, CACNA1A, UGT3A2, CALHM1, MALSU1, KLK10, OR1S2,
SOX4, MMP25, TAS2R46, CD200R1, USF1, KRTAP3-3, GPR42, RNASE7, RSL24D1, KRTAP20-2, SIRPG, MEST, GPR55, PGAP1, OR4F15, MPHOSPH10, MCEE, FAM170A, OGFOD1, CHAMP1, S100PBP, CCNB1IP1, NXT2, POLN, HAUS3,
OR10S1, ZNF852, LUZP4, OR52B4, MINDY4, ABCB9, GRIA4, TAL2, PPRC1, KRTAP26-1, LYPD4, DENR, OR12D1, NMUR2, DBF4B, CSRNP3, IL17F, ADAMTS13, ARID3C, HAPLN4, KLHL10, PPP1CB, GPR83, AUH, MOGAT3,
POF1B, SERPINA2, SMIM35, CNOT4, REXO2, RNF169, OR56A5, CYSLTR2, BCCIP, AKNA, TMEM164, H2BC4, LINC02893, MAN2A2, CCDC171, MRGPRG, ARHGAP11A-SCG5, BAG2, METTL21C, PINX1, PLEKHG7, SNRNP25, AZIN2, TREML2, ARHGAP11B,
FRMD4A, CLN3, SIRPB1, PCDHGA4, MICU1, IL37, SNX20, PRR32, APOBEC3B, OXLD1, CCDC137, CAPN13, EBF4, CDH15, MRPL24, PITRM1, MT1HL1, OR5K3, SYNPO2, SELENOP, MRPS18C, C3AR1, HERC3, LY96, OR4S2,
ALKBH8, MRPS21, PLCXD1, RAB3GAP2, SPEM3, PLD4, ZNF488, HERC2, VAMP7, VGLL4, FASN, BCR, OR51V1, GSTA4, ISL1, RBMXL2, RAPGEF5, PRMT8, GNB3, POLR1B, SERPINA9, ASRGL1, RORA, DUSP22, CLDN20,
GTF3C3, ZNF596, CSTA, DEFB4A, RTCA, YY1, RPL13A, ORMDL3, CCR6, OR4F29, OR4F21, OR4F16, SLC10A2, PDCD4, MYH16, IL3RA, ZSCAN9, ZNF705B, ZNF266, CFAP73, GOT1L1, MRPL30, MLIP, PCDHGC5, SEMA3E,
NANOS2, SEPTIN7, KCNMB3, CTSS, SLAMF8, TP63, SUCLG2, TGFBR1, SF3B4, SIGLEC15, SLC25A2, CPHXL, KRTAP3-1, ICAM3, GLYAT, ZNF366, CNOT10, NFILZ, SH2D3C, POLR3G, NEDD9, PPP5C, TSHB, OR2W1, CSRP1,
CELA2B, SELENOS, ACSL4, GKN1, NUMB, SHCBP1, CEP85L, VWA7, PAPPA, PAPSS1, TAS2R19, ZNF83, POP5, NBDY, ARHGAP28, F2RL2, PILRB, OR7A17, GBA3, CDK16, NUP155, CLDN18, PRR23D2, VAV1, RIMBP2,
TMT1B, KCNH8, ZNF367, ACSM4, OR2AP1, OR6T1, GXYLT1, MTRFR, KRTAP4-1, DHX29, FKTN, OR8B4, S100A8, KRTAP3-2, CSNK1G3, GDPD4, SLC8A2, BHMT, CD99, ANXA5, CT45A10, SFT2D1, LRRC49, RNPEP, UBXN11,
UBE2D2, RSPO3, DET1, DCAF8L2, SLC13A1, ROBO4, LCE7A, MTFMT, MED12, PRKD2, TTC36, HNRNPCL4, CCNT2, MVP, MRM1, SNAI2, ZP4, TMPRSS4, AGXT, USP53, SMNDC1, DCLRE1B, H2AC11, TNFAIP6, OR6B2,
SPINT1, SMTN, LCE3E, OPTC, NCF4, BROX, UAP1L1, NQO2, TMEM220, TM4SF1, UGT2B10, TMSB10, ZFHX3, TOM1L1, STX7, SKAP2, CENPS-CORT, NKTR, ECRG4, HYAL2, HTR3B, PIK3C2G, OR6C70, LCE1E, PRSS58,
ZNF705A, NTMT2, SPANXA2, LAYN, KIAA2012, MED23, ENPP3, PLG, TARM1, ANKRD22, RASSF3, PRKAG3, SMIM18, TVP23C-CDRT4, ALG12, MBD3L2B, NR2F1, PMEPA1, SCYGR6, IRX5, BLM, CD2BP2, OR7G1, CRISP1, OR4C12,
CACNA2D4, SLC25A38, GARIN4, SLC26A7, SLC25A31, KCNK16, PLA1A, SDR16C5, OR10G6, NPIPB13, GPR34, AGMO, RRH, STEEP1, MFSD11, TRIP11, PCDHB14, BEST3, OR56A1, NUDT19, PLGLB2, OR2L13, COG8, SLC39A1, DEFB115,
HMHB1, IL13RA2, MTRF1, SLC7A8, TBC1D31, GPR63, DMRTC2, AGAP2, SPATA31G1, OR13C2, KIF24, RUNX2, SESN2, TIMM17A, OR2T10, OR51S1, SOAT2, OSGEPL1, CYB5R5, RPE, OR5H1, TTBK1, KIF1C-AS1, RAB43, ETS1,
UGGT1, CDK1, DZIP3, CIP2A, GNG11, RNF2, FBXL19, ARTN, TAS2R42, ACKR4, GPR101, TNFSF9, MINDY1, PRUNE1, TNKS, KBTBD2, PYHIN1, SMAD4, PCDH10, SENP7, FMO4, HOMER2, TINAGL1, PMF1-BGLAP, GZF1,
CUL1, SCGB2A2, GOSR2, DAO, SPAG11A, TM4SF5, POLR3K, FGF1, ASB5, A2M, DDX49, SLC1A3, SPATA17, EPS8L2, RAB27B, SPINK9, PSMD7, ARHGAP31, GABBR1, MS4A7, MS4A14, SOS1, TTF2, ZNF334, ZP2,
ZNF483, OR5J2, SLC22A15, RPS17, DNAJB8, DRAM2, GOLT1B, RECQL, PUS7L, BMP4, TSBP1, DUSP11, SH3BGRL, FPR3, THAP10, SIRAL2, IRAK3, SAMD11, PRDX5, C2CD4A, USP26, ADAMTS6, NEK7, GPR31, OR7A5,
CP, KRTAP16-1, MSX1, APOBEC3C, FEN1, TANK, KLRB1, OCSTAMP, CYGB, GLRX3, ZNF564, AK2, FPR2, TAX1BP1, OR51B2, FANCC, COQ8A, ZNF160, EFCAB7, LRIT2, TMEM109, ZSCAN10, GABRB3, SLAMF6, ISL2,
GTF2IRD2B, MIER1, DNAI4, OR11H7, TRAF5, TCEAL7, UGT1A6, SNX7, OR1G1, SUN3, SMIM7, PDE4D, TTC29, XCL1, PCDHB16, CCN4, CSE1L, ASIC2, RAB33B, KRTAP5-2, RABGAP1, HIF1AN, XPO7, HELQ, KCNMB1,
CASC3, OR51I1, PDHA2, PIK3CG, SPRR2A, SUGCT, KRTAP22-1, KCTD18, PIGB, GJA10, ENDOU, RXFP1, NDUFAB1, GRAMD2B, RTRAF, GSR, HNRNPCL1, MT1G, CTAGE8, A1BG, MREG, KRTAP6-2, ZNF727, PHKB, LDB2,
ARRDC4, OR2A4, ZNF397, KRTAP4-11, FCRL5, STEAP4, RPTN, SDR42E1, CENPK, ANKRD20A1, PIGU, GCC2, FBXO38, KRTAP13-4, DBNDD2, PPBP, PSG6, FAM25G, OR10G2, SNAP23, ZNF106, CCL24, MMP27, ZNF747, JPT1,
NOX1, XKR7, AUP1, HTRA2, MAN2A1, ATOH7, OR7C1, TUBG1, HTR3E, MYL12A, OPA3, TNFSF10, TSPAN18, SNRPA, SLC25A53, LRRK2, ISG20L2, OR10AD1, CYP4Z1, THYN1, ACAD8, POLA2, TEX12, ZNF582, FUCA2,
IGFLR1, APEX2, CORO1B, ZDHHC7, SNAPC5, GPA33, CLTC, TGIF2LY, TGIF2LX, DNASE2B, GRWD1, HERC4, POTEF, PABPC1, CNPY2, P2RX1, IL27, ZNF561, ANO7, DNPEP, UGT2B28, TAS2R38, TCHHL1, CD226, LGALS3,
MARK1, CTAGE15, UBTFL1, ABHD16B, SLC9A7, CNTF, PICALM, ERLN, PTH2R, ABHD16A, OR13F1, RAET1L, HMBOX1, INTS9, NRSN2, OPN1MW3, OR52K1, KRTAP4-12, OLAH, SPRY3, OPN5, BNIP2, FOLH1, EOLA2, ENPP5,
PATL2, B2M, TMEM35B, CARD6, ARL6, ANAPC16, KRT15, MYPN, OPN1LW, GPR174, GLIPR1L1, CLCA1, PNKD, LY6G6F, WRAP53, SART3, POLR2K, COL5A2, XPC, MRPL37, SERPINE3, TMC1, RAB9B, ZNF816-ZNF321P, KRTAP5-3,
HS6ST2, USF3, RCAN1, ING1, PRPS2, ZNF679, STPG2, RGL4, FOXI1, SEMA6D, ZXDA, GCLC, GSTA3, BTBD10, POLR1A, VCF1, SRP19, CTSO, PPDPFL, UBE2U, BRIP1, OR2T5, DCAF12, COPS3, OR1E2,
ATN1, RHEX, CCDC179, ZDHHC5, CARD18, ARRDC2, DNAH5, SELENOM, ITPR3, PAPLN, CHRM5, COL21A1, CRYBA1, ZNHIT1, H4C7, TMEM121, ZSCAN30, CAPN11, CCL17, VSIG10L, OR4N4, OR4N4C, LOC100996750, DGKZ, B3GNT6,
GJE1, SLTM, CD9, TOGARAM1, FPGT-TNNI3K, KLHL18, TEKTL1, PERP, KCNK1, STRADB, PDE4DIP, HERPUD2, ASAH2, MBD3L2, TMEM35A, OR4F6, ALDH3A2, S100A13, ZNF479, SF3B5, MSRB2, TCEAL6, CKLF, TK2, GLRA1,
OR4K1, MOCS2, MMP28, SH2D1A, EHD1, GARNL3, ZNF140, PTAFR, AREG, ZNF883, AP2M1, SHROOM3, DHDDS, STK31, OR2T1, SETD1A, EIPR1, MTREX, ZNF654, ZNF480, DPM3, RPL36AL, FGL2, MGAT4A, PIGBOS1,
TRIR, CAPZA3, PLCZ1, DENND6A, FCRL1, RCSD1, ERAP2, DNAAF4, B3GLCT, VIPR1, TRAM1L1, HLA-DPA1, INHBE, PRAMEF8, SOX14, NME1-NME2, RELL1, SAXO1, RRAGA, PDE8A, LRRC66, LSM6, PLPPR4, HRCT1, SYK,
TMED7, H3C13, RPS21, PRXL2C, SLC25A35, OR7G3, TSC22D2, GPC6, KRTAP10-3, SERPINB11, CYP7A1, SRSF5, ZNF22, ANTXR1, CKMT2, GIMAP1, GIMAP1-GIMAP5, ACAP2, NUP107, ZNF521, CAMK2A, TMEM186, MCCD1, COX17, PCDHB12,
HSPA4L, MARVELD1, GRPR, WDR5B, STARD6, SERPINB8, PMEL, REG1B, CYRIB, PEDS1, LZTS1, KRT39, CERS3, OR13C9, MLLT11, BEX4, ENPP7, SEMA6C, NUDT21, TAGAP, DGCR6L, BEND5, DNAJC5B, TCEAL2, CDYL,
CRELD2, MAB21L2, PCDHA2, MPP2, SNRPD2, QPCTL, ATP9B, KRTAP4-8, TNFSF15, IRAK4, KCND1, TBC1D3I, CMTM1, MRPL1, GPR151, SCIN, TUBA8, ZFP3, OR5T2, APOBEC3A_B, IBTK, E2F6, TSHZ3, SPATA16, SLC16A12,
VN1R4, HLA-DRB3, SPATA31A1, SPATA31A7, SPATA31A5, SPATA31A6, ASCL4, PCDHA13, TXLNB, PKN2, LEPROT, AP5Z1, GAS2, ZNF579, TAF11L7, KRTAP4-5, ZNF763, SPRR2F, PLRG1, TACC1, GALP, AHR, GRINA, WDR41, RPS6KA2,
FANCL, SLC1A7, LHFPL1, GJC3, KRTAP21-1, DCTN5, PALB2, FSIP2, UBAC1, IL17RA, SHOX2, CXCL1, CFC1, EVA1A, MSH2, ASF1A, KPNA2, FEM1C, ADAMTS3, NLRP2B, BAG4, SLITRK6, ATP5ME, SIRT1, TERF1,
OR11L1, KRTAP2-2, SPPL2A, LACTB, KCNAB2, ST8SIA1, ZNF674, RFWD3, NAGK, ZNF682, PSMA7, ZNF184, MBD4, CST7, ASF1B, RD3, EIF4E, UBQLNL, ZNF124, ABI2, SLC13A2, CEP164, TCEAL9, GP2, FETUB,
FMNL2, SULF1, LRRC55, ACAA1, QARS1, SRFBP1, TRPC6, BTK, RPL36A, AGAP6, PHOX2A, TMPRSS13, SCYGR4, SCRN3, CIRSR, HLA-DOA, MAGEA11, RGL2, SLC28A3, TRIM64, ZNF225, BHMT2, TENM3, FNDC3B, ADGRL4,
SGPP2, OR4P4, FRG2C, MAGED2, POM121L12, CD200, TNNI3, XRCC1, KHNYN, OPN3, MIER3, SLURP2, CCNI, MAML3, CTSL, OR8G5, CHTOP, ABHD11, SCN3A, NAT8, HIP1R, HDHD5, CLNS1A, ZNF19, HLA-DRB1,
SHBG, ENG, PMPCB, SH3TC2, DSPP, MIX23, RHOF, KLHL2, CSP2, CEP44, PDXDC1, AMBRA1, MC2R, RBM19, COLEC11, CDH19, DBT, OR5F1, RAB38, ADRA1B, CCDC51, TCOF1, ARMC8, NCF1, PGA4,
PGA5, FAM47C, SLC17A4, ZNF606-AS1, SLC35A3, LEMD2, DSCAM, NT5M, SMIM30, DUSP28, UTS2, EIF3F, DHX34, TMEM131L, RRN3, RBCK1, ATCAY, LNX1, TXNDC12, BARHL2, GDF15, DIRAS2, CDHR1, TGFB2, DNALI1,
SUGP1, NCK2, KCNK2, EYA1, ZNF836, CMBL, PCDHA5, GPRIN1, MATR3, CHORDC1, B4GALT5, MRPL47, NDUFB5, IL12B, OSER1, ZNF841, ZNF432, AKR1C2, NT5C3B, ARMCX1, NUP42, GCSAM, ARHGEF7, KRTAP10-2, BAIAP2L1,
TPH1, PECR, TACR1, FBF1, RAMAC, PGA3, LRRC37A3, RNASE12, ZNF502, OR5M8, KRTAP6-1, MYCBP2, DDX25, ABCB11, PAN3, GSPT2, SLC9A4, BLOC1S6, SLC1A4, TAF2, AIDA, CCDC182, ARHGEF9, ISG20, BBIP1,
FBXL22, CCL23, LNPEP, CD70, SERPINB10, LGALS9C, TAAR6, KTI12, EREG, AGGF1, LILRB4, OR5AP2, DCAF4L2, BTN3A1, FAM177B, ALG1L2, ZNF345, TAAR5, TEKT1, APOBR, OR51F1, VRK1, GPR146, PFKM, CHST4,
HSD3B1, TBCK, F9, OR5V1, GPATCH2, PTPN9, PCDHGB2, TNFSF14, FAM24B, RNASE6, PAGE2B, PAFAH1B2, RANBP1, L1TD1, FSBP, OR11H2, TMPRSS5, TRNT1, IL5RA, DYSF, TAF1L, GRIK5, TCP1, OR7E24, POLK,
LRRCC1, CD36, GHRL, CUEDC2, SMIM10L2B, OR52A1, CCDC120, ATP13A1, OVCH2, IRAG1, TIGD1, EIF4E2, DUXB, LRP3, KRTAP9-6, DEPDC1B, CSF3R, LRP10, P2RY8, CKS1B, KANSL3, FER1L5, KLRC2, CCL5, ELAPOR2,
TOMT, LAMTOR1, ZNF737, TMEM168, CCNE1, APOH, ARSL, IQCF2, QKI, LPGAT1, PYURF, PIGY, TUT7, FIP1L1, SUPT7L, PPP1R2, OR6C2, QSOX2, PDE4C, CEPT1, CCDC127, IGSF6, DCTN2, KRTAP11-1, CPAP,
FGF20, DERL3, FHL5, KCNK15, DDOST, SDE2, HMGXB3, TMC8, STK24, DAAM1, VCY1B, LILRA6, IGF2BP3, H2BC12L, OR52R1, SORBS2, GFRA2, LYG2, KRT23, PARS2, HNRNPCL3, ZNF676, GLB1L3, ITGA2B, LIPM,
RERG, APOBEC3G, RBM25, NCKAP1L, HSD3B2, CEP83, CST11, SMC4, FBRS, C1QBP, CD83, KCNC3, NPIPB6, ABCA13, ALDH1L1, BMPR2, ZNF208, BOLA1, H2AC21, AFF3, FGFBP2, SAMD13, APOBEC3D, GIMAP6, FAM237B,
BIN3, DUSP7, SEMA3D, SSU72, CYP4B1, RUMY4, TMEM123, TMEM258, FADS2, LMNTD1, KCTD15, KLHL34, EMB, VTA1, RPS12, EPGN, HMGCR, TTLL6, ATP6V0D1, MLST8, RNF43, CSNK2A2IP, SPATA24, TMEM161B, AGBL2,
METTL17, OR6A2, TBATA, ACTG2, GCA, GSTT2B, OR52K2, RAG2, CRY2, SPAST, GATM, AFG2B, ZNF611, PDAP1, TXNIP, SNRPG, TENT2, S100A14, KLHL36, GIMAP8, SCYGR8, TIGAR, CALM1, ZNF3, SLC27A6,
MAGEB5, COA6, TMEM69, SEMA4A, TAF7, FAM90A23, CHGA, ADAT1, PCDH12, TRO, CST9L, GTF2I, ZNF761, PMM1, GPD2, SMOX, MRPL13, MROH7, PCDHA7, COMMD3-BMI1, COMMD3, APOBEC3F, LAMP5, GTF2F1, DNAJC12,
DAZAP2, PPP2R3B, NCOA4, CDKN2AIP, CXCL8, MYH7, PTCHD3, BTN3A3, DMAP1, UGT2B7, GPX1, RNF150, FMO3, OR2J1, ARL16, HGS, ATP6V1G3, MAT2A, HDGF, KRTAP5-1, PCDHA9, CHIA, SLFN12, JAM2, FTHL17,
RNF215, VIPAS39, IL10, CLK3, DMRTC1B, OR12D2, ZNF518A, PCDHGB1, ZNF780B, SCYGR10, ASPSCR1, BBS1, UGT3A1, MRGPRD, DGKH, PTK2, DNASE1L3, TM2D1, TBXT, RTF2, TNK1, ZBTB35, SPATA2, NT5E, MAGEB6B,
OR2AK2, ATXN7L1, SFI1, WWOX, FNDC3A, ASXL2, ZBP1, GAPVD1, P2RY2, COX8C, RPS6KA4, TDRD5, HSD17B11, RPS5, TNFRSF10B, IFNA16, OR4D9, MYH3, TRIM22, DHX8, OR4C6, CALHM3, OR5P2, MAP3K7, HNF1A,
CRYZL1, SLC6A11, ACTR2, HNRNPAB, SMR3A, NTAN1, KRTAP12-2, SNX31, TAS2R50, TMEM8B, CHCHD2, FXYD6-FXYD2, GABRG2, TOMM20L, SPACA3, SYNPR, RILPL2, FAM110B, CEP135, EPDR1, GRAPL, OR10Q1, EFCAB13, BANP, DPH2,
RTF1, SCN2A, TARS1, CPEB4, FAM90A17, FAM90A16, FAM90A9, FAM90A8, FAM90A18, DIAPH1, EPB41, VSTM1, DRC8, GUCA1B, TM6SF1, KRTAP9-2, RBM47, RSPH4A, PDE6B, OR2Y1, FCGR2B, FCGR2C, VRTN, ABCD4, SEMA3F,
HTR1A, CASP12, NECTIN3, AGO2, LRRC2, SLC5A9, MMP3, SLC51A, ZDHHC19, KDM4A, MSANTD5, BDKRB1, MYO1A, ATOSA, TRMT2B, TRIP4, PCLAF, FICD, PCDHA4, LCE3B, IFT122, TM4SF19, TRMT10B, YIPF6, VDAC2,
LRGUK, TUBGCP5, CAMK2B, KCNA10, MAP3K13, HTR4, PHF14, MTERF3, ERCC5, FOXD4L1, OTUD1, CCDC90B, GPRASP1, ANG, GSN, MEI4, MAOB, PRKAR2B, THUMPD3, SRGAP2, CRLF2, REPIN1, SLC34A1, ZFP91, SLC2A12,
ASCL1, UBE2Z, ACOD1, SEMG2, TFIP11, PIP5K1B, PLAC1, FAT4, GPR52, BRINP3, TEX19, PLEKHG1, APOF, ZWINT, RMDN2, TOMM40, HAO1, ABI3BP, ETS2, WTAP, MMGT1, UPK2, NAIP, KRTAP19-8, ANKK1,
MTNAP1, PGPEP1L, FAM90A15, FAM90A20, FAM90A5, FAM90A13, FAM90A14, FAM90A3, SMIM23, ARPP19, IL9R, GABRR3, PNPLA7, CALHM4, ZNF14, NRDE2, SMARCC1, DGKB, OLFML1, LPIN3, HACL2, FGFBP1, RPP38, CCDC32, ITGB4,
PDCD2, MTR, PTTG2, EBF1, POC1B-GALNT4, SLC22A4, NIM1K, DCUN1D1, TREM1, FEZ2, ADPGK, PTPDC1, HLA-A, ACTBL2, NXPE3, ADAMTS14, RCOR2, ZNF816, DDX53, EPCAM, SIRT7, NFX1, UBC, TCP11X2, IL2RG,
SULT1C3, FNDC9, DYRK3, GZMA, GTF2E1, MSN, CT45A5, PCDHB15, SPINK6, IFNA13, ANKRD45, HNRNPUL1, NKAP, PI15, CNOT1, SCD5, S1PR3, CYP3A43, PLPPR1, CTC1, OSTC, ABCG5, ITPKB, LGALS7B, RPIA,
EIF2AK3, ARMCX4, AIG1, GEMIN7, OTOL1, SLC16A3, TRIM11, ZNF593OS, AK1, PNLIPRP3, PRAME, DNAJB11, OR2J3, USPL1, FBXW10B, DEFB119, MIURF, OR2T27, KRTAP25-1, TNFAIP3, HTN3, MORN5, CD6, SNX14, IL18RAP,
UBE2B, RFPL4AL1, WFDC9, CARMIL1, TIMD4, PTP4A3, IBSP, PLCE1, CNOT6, PAPOLA, VPS41, KLHDC1, PLAC8L1, HPR, PTRH1, UTF1, LCE4A, AVIL, GRIA2, SLC23A1, CDKL3, NID1, CLEC19A, SLX4IP, CKLF-CMTM1,
KRT8, EXOC1, OR52H1, METTL25B, BLOC1S5, SURF1, PARP10, SLC27A5, TLR7, AKR1B10, FCGR3B, SLC35D4, TMEM256, NAPG, TMEM202, CYP8B1, FOXD4L3, ATP13A4, TMPRSS3, ATP5F1E, IFNA1, SCN8A, TOX4, NUMA1, KLHL13,
VSTM2B, COL4A2, RAD51AP1, RIPOR2, TMEM106B, ADAP2, NPRL3, SIRT4, POLGARF, COPE, YKT6, OR6X1, GTPBP8, SLK, OR5H2, PCP4L1, DYTN, ATP6V0A1, NARS2, ANGPTL7, OR51A2, SMIM26, BCL2L2-PABPN1, RGSL1, REEP3,
CCDC15, PCGF6, PDIK1L, ATAT1, AXDND1, SEC22C, LINC02610, RPL27A, TRIM66, SLC43A1, HRH2, CELF2, ABHD5, GOSR1, PCMTD2, ALDH6A1, SCGB2A1, HBE1, OR51B5, HBG2, RDM1, NLRP4, CLDN23, OR6M1, IGFL3,
TTF1, SHC4, LILRB1, GTF2H5, SERAC1, SPATA31A3, PRICKLE1, FNDC7, GLRA3, PARD6B, OCRL, B3GNT5, MYO1H, PMS2, AIMP2, YTHDC1, RPL38, MXD1, GNA12, TRIM39, AURKAIP1, SMIM13, SPA17, ANKRD49, MRE11,
TTR, SLC61A1, CBLL1, OR2S2, OR2T7, ZNF700, RBAK-RBAKDN, ZWILCH, KPRP, OR2AG2, PSG4, PRPF6, SLC18A1, FOXN1, AKR1C1, ZNF155, PRSS48, TMEM212, PLA2G4A, OR6S1, RAB27A, RHOQ, FUT6, BLMH, GAL3ST4,
PCDHGB5, MTMR4, HOOK3, SIGLEC12, KRTAP4-9, EIF3CL, NBEA, MEF2C, RANBP6, OR5B17, MKRN2OS, PLPP6, IPO8, SEPTIN14, OR10A6, FERMT2, LMAN1L, MCC, PRR9, BICDL1, CD300LF, ETF1, MTNR1A, GNA13, THG1L,
CLTCL1, ALG2, SEC61B, CHL1, GNRHR, ZNF33B, TET2, LYVE1, IFI6, PCDHB2, LILRA4, HSPBAP1, SDF2, TBC1D19, PALD1, ATP2A1, MED27, GBP6, GRXCR2, CABP1, TNFRSF10A, ZNF189, LCN9, VLDLR, HPCAL1,
MOCOS, CHRD, HDDC3, WDTC1, RPS6KC1, PPWD1, SP140L, RAB10, ANKS4B, ZKSCAN5, GGTLC2, TMSB4X, RORC, PAGE2, SPAG17, KRTAP4-2, GPR21, OR11H1, OR11H12, CIB3, KCNN1, CACNA1C, PDCD1LG2, CC2D2B, IL5,
RPLP0, DAD1, OR7D4, GSG1, RAD23B, DUSP21, EN1, OXER1, ZNF354A, ANO2, SUN5, KBTBD11, CPNE8, NPPA, PDIA2, MBD3L5, MUSK, USP30, CCDC122, GTSF1, ENTPD5, BBOF1, TNRC6B, CSDC2, OR1M1,
ACP4, BRMS1L, SPNS1, KRTAP4-6, PCDHA11, DMPK, ARHGAP4, GRM3, DEFB105A, LYPLA1, FAM221A, GSTT4, MUC1, IDNK, OR9H1, GTF2A2, FGF16, RNF14, GOLGA6L7, CCR5AS, LPXN, SYT1, FABP6, PFN2, FANCF,
NME7, BLZF1, NKD2, TRARG1, FAM43A, OR2M3, DNAJB5, LY6S-AS1, CD44, NEK2, TM4SF18, CD81, LCE3D, ZNF143, TMEM182, SLC67A2, PON2, ELOVL5, GFY, PTH2, SEC14L3, EPPIN, EPPIN-WFDC6, SLC49A3, ZCCHC18,
TLE3, GSX1, ZNF121, PTCD3, NCAPG, SHISA5, CENPC, TNFAIP8, NOA1, POLR2B, STAB2, DDX56, BRK1, CREB1, RPS15A, SEBOX, RP1L1, SPOUT1, RHD, HS3ST1, TGM3, TMEM61, OR5B2, HNRNPA0, DCST2,
DCST1, YJU2, UQCRB, TMEM91, OR1N2, NKAPL, ARPC1B, HAL, ERMARD, DYNLT2, GOLGA8G, MEIS2, AIF1, IFNA8, ZNF221, TDRD15, SLC36A2, TMEM52, GEMIN4, RFFL, PCNX4, CHERP, CAMSAP2, OR13C5, BCL2L13,
ZNF227, TMPRSS11B, HAS2, S100A2, CAMK1D, FBXL15, TSNARE1, SETD6, MAGED4, TAF13, PIK3R3, WDR64, ADAM10, SPIDR, FGF14, MAGIX, GABRA5, GRK6, TM7SF3, BAALC, TSSK3, TNFRSF1A, FAM209B, ZC3H4, MYRFL,
LACC1, CELSR2, DRICH1, RASSF9, SLC35G2, CEMIP2, RNASEH1, DGAT2L6, RTL1, IFNA7, COQ4, TRUB2, NOP56, NAA15, GMEB1, EAF1, LOXHD1, TMEM176B, LPP, YIF1B, NSG2, CHCHD5, SMIM46, ZC2HC1A, OR4D10,
STAC3, SLC27A2, PKD2L2, NKIRAS2, CNTN2, RARS2, ORC3, MAPK1IP1L, ADSS2, GALNT15, ACOT9, ZNF689, FBXO47, FBXO43, OR1N1, NCEH1, SYNDIG1L, TEX261, ZNF599, SLC43A3, H2BC18, KRTAP20-3, RTP2, AVPR1A, DNAJC16,
TCP11L2, BTLA, GOLGA4, CLEC3A, PCDHA8, DORIP1, SAMD15, TCEANC2, SETSIP, CRYBB2, VPS13C, RETREG2, PARP11, MARCHF4, NKAIN1, SLC6A1, DCAF17, TDO2, TENT4B, MCTP2, COL13A1, LASP1, TPM4, DGKA, IL26,
RPL36A-HNRNPH2, POLRMT, ASB4, ELOF1, NUTM2F, RBM8A, PPM1D, MYL6, PLCD4, SQSTM1, CD247, IFNW1, ZNF845, MDFIC, RETNLB, ADGRA2, NEK1, SLC24A4, MRGPRX2, S100A4, S100A3, DNAH17, HJV, COLEC12, METTL6,
PAPOLG, XAGE5, RBBP6, RBM33-DT, DIO2, SEPSECS, SPMIP8, HPRT1, PEMT, IL31RA, DCTN3, MTHFD2, RBL1, RASGRP3, INKA2, ZNF525, GDAP1, TMEM174, CLDN12, PLEKHA6, OR5I1, HSPB7, LENG8, CCDC81, NAA40,
LHX8, KRTAP10-8, EXOC5, MAGI1, ZNF683, CENPW, PRRT1, SNX11, FFAR3, ELMO2, CYP4A22, SLAMF7, FMNL1, APCS, TAF11L2, FDXACB1, ANKRD40CL, GGA2, TRIM61, VAMP5, DPH6, PTRH2, SLA2, ACACB, LMOD1,
CPM, CHD9, TIPARP, BDH2, ARMCX5, CSF2, SNX6, BTBD1, OR5W2, ZYG11B, PLD3, RNF141, FILIP1L, EP300, SBSPON, PSMD12, ZNF286A, PCNX2, MGMT, HSP90AB1, LRFN4, NKX2-2, TRIOBP, SCN1A, SACK1E,
ADM, KRTAP29-1, MAP7D3, JMJD4, KCNV1, H1-7, CCDC28A, NFAM1, COX16, GUCY1A1, SVOPL, SSX3, WASL, UBE2A, CRACD, GOLGA8B, CR1, CD52, FAM47B, VPS51, CATSPERH, HNRNPH2, HOXC6, SPRR1B, LURAP1L,
KRTAP13-3, CPZ, RAB18, OR10A4, ZNF79, TMEM252, BMS1, DIDO1, IFT56, SP100, SNRPN, EPG5, ATL1, L3MBTL4, TAC3, CCDC50, HIPK1, CNTN6, IL9, OR5D3, DLST, CCR3, SCG3, ZNF865, CC2D2A,
RBM14-RBM4, WASH8P, MRPS7, SLC7A3, WFDC5, SERPINB2, UCN2, SLC25A19, SYNGR4, TMEM143, CCDC190, VEGFD, CNRIP1, ADAM29, XKR9, BCAS1, PRL, CA5A, SLC41A3, USP15, ENTHD1, BRIX1, WARS2, OR2T34, COL5A1,
GLRX5, PSMA8, AGPS, NR1D2, ENTPD6, CCDC191, RAB13, MYOM1, AP1M2, PPP1R16B, UBE2T, MAGEB17, PRDX1, BMP2, ZNF490, RNASE11, FOLR2, CISD1, OR10H5, MYL5, ZNF484, HOXB8, ST6GALNAC1, MRPL10, LRRC46,
SMIM29, AMIGO1, SNAPC3, MGST3, MAP2K7, IL36RN, NUDT2, PPP1CC, RCOR3, HTR2A, BTF3L4, CUTA, ANKRD34A, ACE2, PKD1L1, AFAP1, TDRD7, RPS4X, CCDC159, SARNP, ACMSD, KHDC3L, CPNE1, CSF2RA, S100B,
ADO, METTL3, SLIT2, KRTAP13-1, DLGAP5, ADH7, CKMT1A, CKMT1B, STIMATE, STIMATE-MUSTN1, NTNG2, APOL5, SOAT1, PCDHB3, IFT140, CRAMP1, GPHB5, TCEAL8, ZNF728, IARS2, ACP7, KRI1, ZNF814, SSX5, RGS18,
PCDHB7, CYTL1, NMI, PCARE, TELO2, NHLRC1, ELF3, MS4A1, OR52N5, KRT5, ZNF45, LYPD6, MRFAP1L2, SPINT4, TRIM14, BTG2, MAPKAPK3, SPANXB1, RBPJL, NLRP13, OR7D2, CTSE, GPR15, TTC39C, AKAP9,
APOM, PRSS2, MAGEH1, MRAS, LHFPL3, ACSF3, TNXB, PIGG, ZNF721, SOCS4, BSPRY, ZNF451, FAM237A, SLC30A5, ANGPT1, TRIM59, FABP5, DCAF4L1, KCTD17, FASTKD5, FLG2, OR2T2, CSPP1, ITGA4, HS3ST3A1

Link: https://jaspar.elixir.no/matrix/MA1954.2
